# TG(18:1(9Z)/20:3n6/22:5(7Z,10Z,13Z,16Z,19Z))

Organism: Homo sapiens
Source: Harmonizome dataset HMDB Metabolites of Enzymes
Set type: metabolite
Association: protein-metabolite associations by manual literature curation
Measurement: association by literature curation

Genes (34):
- APOA1 (apolipoprotein A1)
- APOA4 (apolipoprotein A4)
- APOA5 (apolipoprotein A5)
- APOB (apolipoprotein B)
- APOC3 (apolipoprotein C3)
- APOE (apolipoprotein E)
- CD36 (CD36 molecule (CD36 blood group))
- CEL (carboxyl ester lipase)
- CES1 (carboxylesterase 1)
- CETP (cholesteryl ester transfer protein)
- CPT1A (carnitine palmitoyltransferase 1A)
- CPT1B (carnitine palmitoyltransferase 1B)
- CPT2 (carnitine palmitoyltransferase 2)
- DGAT1 (diacylglycerol O-acyltransferase 1)
- DGAT2 (diacylglycerol O-acyltransferase 2)
- LIPA (lipase A, lysosomal acid type)
- LIPC (lipase C, hepatic type)
- LIPE (lipase E, hormone sensitive type)
- LIPF (lipase F, gastric type)
- LIPG (lipase G, endothelial type)
- LPL (lipoprotein lipase)
- MGLL (monoglyceride lipase)
- MOGAT1 (monoacylglycerol O-acyltransferase 1)
- MOGAT2 (monoacylglycerol O-acyltransferase 2)
- MOGAT3 (monoacylglycerol O-acyltransferase 3)
- MTTP (microsomal triglyceride transfer protein)
- P4HB (prolyl 4-hydroxylase subunit beta)
- PLB1 (phospholipase B1)
- PNLIP (pancreatic lipase)
- PNLIPRP1 (pancreatic lipase related protein 1)
- PNLIPRP2 (pancreatic lipase related protein 2 (gene/pseudogene))
- PNPLA3 (patatin like domain 3, 1-acylglycerol-3-phosphate O-acyltransferase)
- PNPLA4 (patatin like domain 4, phospholipase and triacylglycerol lipase)
- SLC27A1 (solute carrier family 27 member 1)

Link: http://www.hmdb.ca/metabolites/HMDB50078
